Gene list: dna alkylation
Species: Homo sapiens
Database: Harmonizome dataset GO Biological Process Annotations 2015
Description: The addition of alkyl groups to many positions on all four bases of DNA. Alkylating agents can also modify the bases of incoming nucleotides in the course of DNA synthesis. (Gene Ontology, GO_0006305)
Link: http://amigo.geneontology.org/amigo/term/GO:0006305
Set type: biological process

Genes (42):
ASZ1, ATF7IP, ATRX, BAZ2A, CTCF, CTCFL, DMAP1, DNMT1, DNMT3A, DNMT3B, DNMT3L, EHMT1, EHMT2, EZH2, FKBP6, FOS, GATAD2A, GNAS, HEMK1, KDM1B, KMT2A, KMT2E, MAEL, MGMT, MTA2,
MTRR, PICK1, PIWIL2, PIWIL4, PLD6, PRMT7, SMARCA4, TDRD1, TDRD12, TDRD5, TDRD9, TDRKH, TET3, TRDMT1, TRIM28, UHRF1, ZFP57
